GO Molecular Function Annotations 2023
Organism: Homo sapiens
Source: Harmonizome
curated annotations of genes with molecular functions

## inositol heptakisphosphate kinase activity
Genes: IP6K1, IP6K2, IP6K3, PPIP5K1, PPIP5K2

## oxygen-dependent protoporphyrinogen oxidase activity
Catalysis of the reaction: 3 O(2) + protoporphyrinogen IX = 3 H(2)O(2) + protoporphyrin IX. (Gene Ontology, GO_0004729)
Genes: HCRT

## 2',3'-cyclic GMP-AMP binding
Interacting selectively and non-covalently with cyclic-GMP-AMP (cGAMP) cyclic nucleotide. (Gene Ontology, GO_0061507)
Genes: SLC19A1, STING1

## thiamine diphosphokinase activity
Catalysis of the reaction: ATP + thiamine = AMP + thiamine diphosphate. (Gene Ontology, GO_0004788)
Genes: TPK1

## adenosine 5'-monophosphoramidase activity
Genes: FHIT, HINT1, HINT2, HINT3

## interleukin-12 binding
Interacting selectively and non-covalently with interleukin-12. (Gene Ontology, GO_0019972)
Genes: IL12A, IL12B

## hydroperoxy icosatetraenoate dehydratase activity
Genes: TBXAS1

## 4-alpha-glucanotransferase activity
Catalysis of the transfer of a segment of a (1->4)-alpha-D-glucan to a new 4-position in an acceptor, which may be glucose or (1->4)-alpha-D-glucan. (Gene Ontology, GO_0004134)
Genes: AGL

## 11-cis retinal binding
Interacting selectively and non-covalently with 11-cis retinal, an isomer of retinal that plays an important role in the visual process in most vertebrates. 11-cis retinal combines with opsin in the rods (scotopsin) to form rhodopsin or visual purple. Retinal is one of the three compounds that makes up vitamin A. (Gene Ontology, GO_0005502)
Genes: ABCA4, CYP27C1, OPN3, OPN4, OPN5, RHO

## L-valine transaminase activity
Catalysis of the reaction: 2-oxoglutarate + L-valine = 3-methyl-2-oxobutanoic acid + L-glutamatic acid. (Gene Ontology, GO_0052655)
Genes: BCAT2

## butyrate-CoA ligase activity
Catalysis of the reaction: ATP + an acid + CoA = AMP + diphosphate + an acyl-CoA. (Gene Ontology, GO_0047760)
Genes: ACSM1, ACSM2A, ACSM3, ACSS3

## N-acetylgalactosamine 4-sulfate 6-O-sulfotransferase activity
Catalysis of the reactions: 3'-phosphoadenylyl sulfate + dermatan = adenosine 3',5'-bisphosphate + dermatan 6'-sulfate and 3'-phosphoadenylyl sulfate + chondroitin = adenosine 3',5'-bisphosphate + chondroitin 6'-sulfate. (Gene Ontology, GO_0050659)
Genes: CHST15

## deoxyuridine phosphorylase activity
Genes: UPP2

## neuregulin binding
Genes: ERBB3, ITGA6, ITGAV, ITGB3, ITGB4

## N-acylsphingosine amidohydrolase activity
Catalysis of the reaction: N-acylsphingosine + H2O = a fatty acid + sphingosine. (Gene Ontology, GO_0017040)
Genes: ACER1, ACER2, ACER3, ASAH1, ASAH2, NAAA

## pyrimidine nucleotide binding
Interacting selectively and non-covalently with pyrimidine nucleotide, any compound consisting of a pyrimidine nucleoside esterified with (ortho)phosphate. (Gene Ontology, GO_0019103)
Genes: NT5C

## asparagine synthase (glutamine-hydrolyzing) activity
Catalysis of the reaction: ATP + L-aspartate + L-glutamine = AMP + diphosphate + L-asparagine + L-glutamate. (Gene Ontology, GO_0004066)
Genes: ASNS

## N-retinylidene-phosphatidylethanolamine flippase activity
Genes: ABCA4

## cytidylate kinase activity
Catalysis of the reaction: ATP + (d)CMP = ADP + (d)CDP. (Gene Ontology, GO_0004127)
Genes: AK7, AK8, CMPK1, CMPK2

## N-acetyllactosamine synthase activity
Catalysis of the reaction: UDP-galactose + N-acetyl-D-glucosamine = UDP + N-acetyllactosamine. (Gene Ontology, GO_0003945)
Genes: B4GALT1, B4GALT4

## proline-tRNA ligase activity
Catalysis of the reaction: ATP + L-proline + tRNA(Pro) = AMP + diphosphate + L-prolyl-tRNA(Pro). (Gene Ontology, GO_0004827)
Genes: EPRS1, PARS2

## neurotrophin TRKA receptor binding
Interacting selectively and non-covalently with the neurotrophin TRKA receptor. (Gene Ontology, GO_0005168)
Genes: EFNA5, FRS2, GRB2, PIK3R1, PLCG1, SHC1

## tryptophan 2,3-dioxygenase activity
Catalysis of the reaction: L-tryptophan + O2 = N-formyl-L-kynurenine. (Gene Ontology, GO_0004833)
Genes: IDO1, IDO2, TDO2

## NAD+-protein-C-terminal glycine ADP-ribosyltransferase activity
Genes: PARP9

## anandamide 8,9 epoxidase activity
Genes: CYP2B6, CYP2D7

## ceramide 1-phosphate binding
Interacting selectively and non-covalently with ceramide 1-phosphate. (Gene Ontology, GO_1902387)
Genes: CERT1, CPTP, GLTP, GLTPD2, PLA2G4A, PLEKHA8P1

## acetyl-CoA C-myristoyltransferase activity
Genes: ACAA1, SCP2

## carbamoyl-phosphate synthase (glutamine-hydrolyzing) activity
Catalysis of the reaction: 2 ATP + L-glutamine + CO2 + H2O = 2 ADP + phosphate + glutamate + carbamoyl phosphate. (Gene Ontology, GO_0004088)
Genes: CAD, CPS1

## interleukin-9 receptor activity
Combining with interleukin-9 and transmitting the signal from one side of the membrane to the other to initiate a change in cell activity. (Gene Ontology, GO_0004919)
Genes: IL9R

## 6-phosphofructokinase activity
Catalysis of the reaction: ATP + D-fructose-6-phosphate = ADP + D-fructose 1,6-bisphosphate. (Gene Ontology, GO_0003872)
Genes: PFKL, PFKM, PFKP

